Organism: Homo sapiens
Source: miEAA, NPInter mature

microRNAs (8):
- hsa-miR-6893-3p
- hsa-miR-93-3p
- hsa-miR-212-5p
- hsa-miR-135b-5p
- hsa-miR-149-3p
- hsa-miR-3064-3p
- hsa-miR-615-3p
- hsa-miR-6504-3p

microRNA set: PFDN2
